Compound: PD230736
Species: Homo sapiens
Database: Probes & Drugs

Targets (8):
- FFP: biochemical pActivity 4.75
- ALDH1A1 (aldehyde dehydrogenase 1 family member A1): biochemical pActivity 5.05
- TSHR (thyroid stimulating hormone receptor): biochemical pActivity 5.3
- ALOX15 (arachidonate 15-lipoxygenase): biochemical pActivity 5.0
- MAPT (microtubule associated protein tau): biochemical pActivity 4.45
- APOBEC3G (apolipoprotein B mRNA editing enzyme catalytic subunit 3G): biochemical pActivity 4.18
- HPGD (15-hydroxyprostaglandin dehydrogenase): biochemical pActivity 5.2
- HSD17B10 (hydroxysteroid 17-beta dehydrogenase 10): biochemical pActivity 5.25
